hyperekplexia 2
Homo sapiens, GenCC gene-disease validity submissions

Identifier: MONDO:0013828

Genes (1):
- GLRB (glycine receptor beta): strong (autosomal recessive, Ambry Genetics); strong (autosomal recessive, Labcorp Genetics (formerly Invitae)) PMID:7920630 PMID:20301437; definitive (autosomal recessive, G2P) PMID:11929858 PMID:21391991; limited (autosomal dominant, G2P) PMID:23184146 PMID:23238346; 1 more
